positive regulation of mitotic cell cycle spindle assembly checkpoint
Rattus norvegicus, Gene Ontology annotations

Any process that increases the rate, frequency, or extent of the mitotic cell cycle spindle assembly checkpoint, a cell cycle checkpoint that delays the metaphase/anaphase transition of a mitotic nuclear division until the spindle is correctly assembled and chromosomes are attached to the spindle.

Identifier: GO:0090267
Parent terms: is a positive regulation of cell cycle process; is a positive regulation of spindle checkpoint; is a regulation of mitotic cell cycle spindle assembly checkpoint
Regulates: positively regulates mitotic spindle assembly checkpoint signaling
Aspect: biological process
Evidence codes: IEA electronic annotation; ISO sequence orthology; ISS sequence or structural similarity

Genes annotated directly (7):
- Dync1li1 (dynein cytoplasmic 1 light intermediate chain 1): involved in, ISS; ISO
- Gen1 (GEN1 structure-specific endonuclease): involved in, ISO
- Mad1l1 (mitotic arrest deficient 1 like 1): involved in, IEA; ISO
- Mad2l1 (mitotic arrest deficient 2 like 1): involved in, ISO
- Ndc80 (NDC80 kinetochore complex component): involved in, IEA; ISO
- Tpr (translocated promoter region, nuclear basket protein): involved in, ISS; ISO
- Xrcc3 (X-ray repair cross complementing 3): involved in, IEA; ISO
